# Colon_Grade06_85genes

Organism: Homo sapiens
Source: GeneSigDB
Tissue: Colon
Study organism: Human
Platform: Custom cDNA Array
Source paper: PMID 16397240, SuppTable51

Supplementary Table 5.  Those genes with a change in expression greater than two-fold in each of the 12 tumors relative to their patient-matched normal mucosa biopsy.

Genes (60):
ABCF1, AC233700.2, ADGRF5, ADGRG2, AKAP6, CAPN13, CCN4, CD93, CDH5, CLBA1, CLN3, CXCL10, CXCL3, DCAF4L1, DGKB, DISP2, DPPA4, ESPL1, FABP7, FGFR1OP2, FZD9, GPR6, GPX3, GZMK, H2BC21,
HAPLN4, HMGCLL1, HP, HS6ST2, IL2RB, LDB2, MED12L, MMP11, MSR1, MTCP1, MYCN, NKAPL, NOD2, OR5V1, PADI4, PDHA2, PHACTR4, PHLDA1, PMP2, PPM1D, PRPF39, SEMA6B, SLC34A1, SOX10, TACSTD2,
THSD4, TP53AIP1, TRIM65, UBE2D3, UBE2L6, UNC5A, UROS, ZDHHC15, ZNF568, ZXDA
